Gene set: Salivary_gland (part 4 of 5)
Species: Homo sapiens
Database: Enrichr library Jensen TISSUES
Set type: genes or proteins expressed in a tissue or cell type
Resource: http://tissues.jensenlab.org/

Genes, continued:
ZNF775, SLC38A9, TMEM198, SAR1B, RMND1, PRSS21, CAGE1, NUP133, KRT7, SLC25A43, OR8U3, CTSL, PCK1, RPS4Y2, KRT79, A-575C2, EFEMP1, PAGE3, BCOR, TP53I11, SH3GL1, ROCK1, CTSW, GAS2, CSRP1,
SMC2, PIGX, MT-CO2, SCAF8, GPR146, TMEM168, BAZ1A, CDKN2A, PTGES3, NEDD4, DIAPH1, PTGS1, NLRP12, ATF7IP, BICD2, C2orf81, KLRG1, NRAP, NXT1, BBS1, ZSWIM5, ASNSD1, FBN3, FOXJ2, RBM15,
SNHG32, ADAM29, ANKHD1, MINDY1, CELA3B, KRTAP2-1, ABCA9, THEM6, KLF9, ZNF639, RNASEK, PBX2, SV2B, JUN, VPS26C, SELENOI, DNAJC21, INTU, MTNAP1, ARGLU1, TASOR2, CDH15, MTA3, CMKLR1, GRIPAP1,
CAPS, AP4B1, STX7, EIF4H, NT5M, TREM2, HDAC3, TMEM126B, BICRAL, KNTC1, TTLL1, PCARE, ANKRD26, PTPRM, EME2, MEAF6, ENTHD1, SNTB1, MTA1, FBN1, EIF4EBP2, F2Z352, B9D2, CRBN, RNASE1,
ARHGAP1, RNF5, ACADL, LGALS1, OCSTAMP, PEPD, RPL39, SHMT2, CEP250, KRT18, MTRF1L, FAM182B, SYPL1, CABP5, PLIN2, GOLGA8B, LRRC37B, RASGEF1A, RETREG1, RUVBL1, RIT1, SLC66A3, IFNG, NPAT, DEGS1,
MIB1, KDELR1, ZNF438, KLK5, ELAPOR1, GPIHBP1, HNRNPC, YIPF4, LGALS9, ACSL3, CCDC124, OR51M1, GNRH1, KDM6B, SPIN2A, P4HA3, LDHA, HMGN1, GLYATL3, ACADSB, B1B108, CAPN8, MS4A4A, RPL21, KCTD14,
PLTP, EIF4EBP1, ZZEF1, PLAC9, CACHD1, ABCD1, CCDC141, EEF1AKMT1, RAB37, NUAK1, SAMD3, GOLGA8R, TIGD1, LEMD2, RADX, ATP2C1, CAPN5, YPEL4, PANK1, ECHDC1, SAGE1, MCCC2, MEP1A, TRIOBP, AGAP4,
KRT83, HFE, ADORA3, PSIP1, LMO7, POTEE, MMRN1, MVB12A, ZSWIM1, PSMD7, MRPS10, ZNF154, ADIG, GGA3, LTB4R, IFITM3, IMP3, ELOVL5, PRSS53, CCT6A, MIOS, ZNF653, ARL6IP6, LRRC59, DLGAP4,
YU007, BICDL2, ATP5F1C, BEST3, OTOP2, SLC22A3, LEMD1, CLEC18C, MTMR6, AKT1, NUP210, PIGU, MED10, SSBP3, OR4C15, SAT2, CENPN, GRIA2, VPS50, TASP1, NHLRC3, CLEC18A, LCAT, KPNA1, EXOC5,
SLC68A1, PCYT1B, TRAPPC5, BUB3, SPNS1, HINFP, RNF217, SPINT1, TMIGD2, ZAP70, RBM38, PODNL1, OLAH, NLRP5, NCBP2, IKBKE, ATOSA, KCTD11, ZNF267, LRRC31, VKORC1, TREML2, DHODH, PRDM2, KRT15,
Q9NXN1, IL11RA, PLEKHF1, ZFYVE1, SEC61G, RIN1, C1S, HMGN2, ANLN, YIPF2, CTAGE1, PUS7, EEF1A1, RERE, C20orf144, SULF1, NOTCH3, VGF, MFSD2A, CIMAP1B, PEX11B, MOSPD1, CFHR1, GPRIN2, PCDHB5,
CRNKL1, RLF, SNRK, ATP6V1A, PAPOLG, RAD23B, CCDC157, EIF5A2, NPLOC4, SAP30, TMEM41B, RER1, CHCHD2, SOD2, URI1, GPR87, NDOR1, C14orf119, KCTD6, PNRC2, DGKA, GFI1, USP17L20, AZI2, INHBB,
COL19A1, CDKN2C, HPSE, PCMTD1, ATG101, USP6, FRK, F8WER4, RACGAP1, POU6F1, ORC4, UQCC5, DYNLT1, CGB8, C1orf54, ARHGAP5, SMYD5, IDH3B, AGBL2, WDR81, SSNA1, PCOLCE, NXPE1, NRIP3, FAM149A,
TMEM74B, FAHD1, BAD, GRHL1, CNOT10, PYCR3, GNB3, PLEKHO2, SYNCRIP, DRC4, NCOA6, HTT, BRD1, CDS1, SOWAHC, CCDC62, LRRC69, ALDOA, FLRT1, RHPN2, CCDC116, TRPC1, UCN3, EDIL3, CSK,
RWDD1, TPT1, SUPT6H, ELL2, FKTN, FXYD3, PROSER2, U2AF1, FAM220A, GYG1, NCOA1, DNMBP, PGCKA1, RBBP6, SART1, DCAF4L2, ALG10, LPL, NDUFS8, Q9P184, CLTRN, STK4, CNTD1, PNPLA3, HFM1,
LINGO1, GPD1, SMAD7, MROH8, CHIC1, FN3KRP, KIAA0825, ACOT9, IL15RA, D3DNK7, ADAMTS3, IFIH1, ZNF354C, HNRNPL, FAH, ZNHIT6, DNAH1, TRIM45, RASIP1, ZFP36L1, CAVIN2, C9J1J8, PLXDC1, SCRN2, IFT54,
KIF1C, SUGT1, RSPH14, INTS14, CCDC185, PKN3, ZNF296, HGF, YARS1, SLC13A3, ATPAF2, SPATA24, ZBED2, PLPBP, BPIFB3, GTF3A, SGCD, ADGRG7, CUEDC2, SLC23A2, VDAC1, JHY, CPEB4, GDPD1, FMR1,
NECTIN1, OSBPL8, STX2, LRWD1, RAB11FIP1, STAU1, SHC1, AP1S1, TTI1, SLC10A3, GMPR2, CGGBP1, ZNF618, ZNF682, TMEM54, GPR153, RIPK1, N4BP2L2, SMAD1, FGD4, RBBP4, CNDP2, STRA8, AFAP1L2, BCDIN3D,
PSD3, TRIM17, VKORC1L1, INTS12, NPTN, PPP2R3C, VCPIP1, TOE1, ADHFE1, ITSN2, CRTAM, TYW5, PIKFYVE, AK8, CDC42SE1, ALAD, RNF149, PSMC2, TWNK, ANAPC5, ABL2, ERC1, SLC18A2, TBC1D5, C1orf52,
RNF150, CTTNBP2NL, GLIPR1L2, KLK15, ZCCHC4, ANG, IGLON5, HERC1, DUSP29, LRIF1, MMP3, ACTR1A, RBM3, MAGEA4, TMEM38A, CLDN12, FURIN, EXT2, FAM216A, VSIG2, PRDX4, AFDN, PIK3C2A, PPP2R1A, GPR45,
FECH, RNF157, PLEKHG1, AFF3, DDX5, LMBRD2, TMEM161A, GBP4, VAMP4, RNF145, SLC6A7, PSMG1, DNPH1, SLC6A14, CIC, ZNF562, TSEN15, PIGT, THNSL1, CES1, GNG10, LIN7B, VPS35L, LBR, SPPL2A,
OPRPN, GPR22, C7orf25, SLC6A9, PPM1A, RNF207, ATP1A3, IL20RB, CYP4F11, TMCC1, CHCHD1, PHOSPHO2, SEMA6B, MUC20, ZNF383, GATM, TESPA1, HEPH, CA11, SCARA5, ERCC3, CMTM2, FAM194C, TBC1D8B, C12orf42,
DHTKD1, CEP63, NAPSA, FAM219B, MYT1, WNK1, HERC3, CDHR3, PSMD13, USP25, TSEN2, TMEM64, ZC3H11D, POTEH, TTF1, PEAR1, PDGFRB, TMEM260, ANAPC11, ADGRB3, POC1B, CSTF3, DMBT1, NUDT18, PPM1J,
NDUFAB1, WDR91, METTL26, HCAR2, FHIP2A, WDR54, PSPC1, RAPGEF1, ITGAM, AGRP, TBL2, IFI44, DCAF17, GPRASP2, ZNF687, TRAF7, CD5, SLC25A3, KYAT3, IQSEC2, SLCO3A1, SKOR2, GPR161, LAMA3, KCTD19,
RGPD8, GPATCH8, SOX5, PHF21A, TMEM80, BLCAP, IFT70A, POMZP3, BAG5, NECAP2, NDUFB10, PKNOX2, FAM153A, ITGA9, BLOC1S3, TIMM21, WNT8A, CLPB, AQP11, ERF, FAM110D, LRP4, ZNF655, SPTBN1, ZNF658,
DOK3, HIVEP1, RELN, CYP2U1, ZNF433, FGFR1, COX20, AKAP1, DNAL4, TNS2, CYTH2, ZC3H8, ZC3H7A, COG4, GAP43, DCAF4, CALML4, SUPT4H1, ITGB2, SLC46A3, NAP1L3, GLRA1, BACH2, MAGIX, SDR42E2,
NFE2, FBXO22, TSPAN3, RDH10, VEGFB, DAB2, NRARP, MRPL48, ZNF300, DNER, CRK, TMEM244, KIF4B, SNTN, TIGD3, P4HA2, ZNF680, EPDR1, ZSCAN20, DUS3L, KEAP1, ZNF772, LIMK1, TMEM41A, EIF2S1,
CHMP6, ADAMTS7, GNPTAB, TBC1D8, RTCA, OTUD3, NIPSNAP3B, CCDC186, TRPV6, SHISA7, LAP3, CCZ1B, SHOC2, CACUL1, PRSS45P, P2RX2, SALL1, LIAS, PSMF1, PLS3, BRPF3, TCOF1, PITPNB, PRADC1, IKZF3,
SMIM29, CYB5R3, TMIE, IL12A, DROSHA, ABHD13, MOCS3, CHD7, WASF1, SCNN1G, CHAC2, HDAC4, KAZN, RAB17, LRRN2, ANKRD53, TOMM5, BBS7, WASH4P, SLC7A10, B3GNT9, BDH2, HMOX2, QKI, TMEM179B,
MAP7, JAZF1, ZNF502, JAML, DYM, ACOXL, PHC1, SLCO4C1, ITGAE, SLC25A22, EML1, SETD3, SFPQ, CCDC69, SLAMF9, ADAMTS19, BCL3, KLHL13, SP6, ESYT2, RASGRP4, PPP1R7, SYNJ2, GEMIN2, DARS1,
KCTD2, CTSB, KIF15, HEXD, SREK1IP1, PLXDC2, NTN3, CSNK1A1, NFATC4, NAAA, IER5L, HEXA, SLC7A8, SCN4B, PDE9A, TRPM5, ZNF483, ERCC2, MICALL2, RPL13, PPIP5K1, CASS4, XKRX, SLC26A1, ZNF101,
FBXO45, HPS1, ACY1, MFSD12, OIP5, MUL1, GGNBP1, GABRE, LINC01555, CAPN13, E7EMW9, ATP11A, TTLL4, NCBP1, DCAF12L2, OR52E2, GPR139, MIF4GD, TRUB1, DRC10, GJA9, PRSS3, SPINK8, CTSV, GOLM2,
HS6ST3, RCBTB1, HINT2, CLRN1, LPAR1, FLII, CAPRIN2, TRNAU1AP, EXTL3, RAB23, POFUT1, LINC02907, UCN, ZBED11, ZNF385A, C3orf49, SPINDOC, TIE1, RPS10, ZSCAN22, PHF23, CLK3, PLEKHB1, EYA3, IRF5,
HLA-F, CCDC34, WDR97, PTGR2, PHTF1, ST6GAL1, STIM1, TMC7, XTBD1, FOXD4, LHFPL5, BKGD, SSB, C11orf87, ICE1, PIGC, IFI27L2, GPN3, ACSF2, LOC100996643, CSH2, GSPT2, ZNF107, KDM3B, LMBR1L,
IQUB, NATD1, NXPE2, PUS10, STXBP5, AP2A1, SCP2D1-AS1, SLTM, FAM193B, HECTD1, IRGC, TEX30, ZNF57, PHLPP1, CFAP221, XPO7, DYDC2, CEP112, CTSC, RPF2, ATG13, WIZ, DNAJC19, SDC1, UTP23,
ZBTB22, BROX, MMAA, DDX50, NOLC1, SSR4, RRP7A, FCSK, ZC2HC1C, ARHGEF25, CEL, TOR3A, SDR16C5, B3GNT1, ENSA, BBC3, ACSM6, ZNF821, PELO, MZF1, DEFB113, ATRNL1, RGP1, FTSJ1, KTN1,
ZBTB20, ASB5, RNF113B, CMBL, TCAF2, SEC24C, LINC01548, NOX4, FOXD3, C9orf78, CDC23, SERPING1, PPT1, SKAP2, BEAN1, C6orf163, FZD10, NPAP1, SNX12, CAPN9, THAP11, GINS3, JMJD4, FAM177A1, LYRM7,
IFI16, FPGS, ZNF660, COXFA4L2, UBLCP1, ZFPM2, CARD16, MT3, ALKBH8, ORAI2, TBC1D10C, CDC16, BIRC6, C6, PVRIG, METTL8, ELF4, BORA, UGDH, GRAMD1C, TNRC6A, CDC50A, DAAM1, CARMIL1, RAD51AP1,
CERS2, AC092811, MRPL15, CPXM2, PLD6, CD2AP, MAP6D1, MYH15, E2F6, MCM4, MRAP, ZNF358, CST4, SEPTIN8, TEAD2, HAPSTR1, AK9, PKD1, UBXN10, BSND, ANKRD9, A4D251, TBKBP1, COL9A1, HUNK,
IL5, RNF115, BID, C5orf58, PANK4, SLC19A2, PTGER4, FXYD2, RAI14, WFS1, CASP16P, CENPU, IL2RB, RAB33B, PCDH10, MEGF11, TNS4, SMARCA5, SLC9A7, TMED5, CNP, LRRC32, IFI30, HSD17B14, IL36R,
BACE2, VMA12, MRPS14, TRIM24, GZMA, RTL8A, SIDT1, KDSR, CANX, PCTP, GABPA, ZNF496, ZBTB24, TRIP10, EXOG, SPCS3, VEGFA, CYREN, ELMO1, RNF212, EPC1, MRPL40, BCLAF3, CSF1R, DHRS4,
ZFY, MTUS1, RHPN1, NUP98, EHD4, MAP2K5, EFCAB8, ATP6AP1L, NRROS, PTK7, STK17A, DLX6, CENPI, UCK1, SNRNP200, GTF2H1, KCNA2, FRMD6, DYNC1I1, KLHDC4, FILIP1L, UTP14A, RAB2B, CKAP2L, CCL3L1,
AP1M1, CREBZF, AKAP8L, HSPA9, TPBG, FBXO9, ATMIN, HEATR5A, LAMA5, PIK3R3, LETM1, UCHL3, NINJ1, ZNF665, OIT3, RDH14, MAPK8IP3, NPM2, SURF4, PLPP5, GOT1L1, MTMR9, PLEKHS1, XPO5, DCPH1,
CTH, PRR33, MORF4L2, FEZ2, IL18, CCDC178, FBXL16, TARS2, B3GALT5, TGFB2, ALKBH2, SNX5, MCTP1, NXPH3, ENC1, PTPN12, ARHGAP10, PHF3, PACS1, SEPTIN9, PIBF1, COL6A2, HOOK2, NUDT22, ZNF668,
CFAP91, NEK2, GPR148, HLTF, MIMS1, DCP1B, SPATA6L, SLC22A7, DAG1, TBC1D3C, ZNF575, UTP3, SARS2, TRIB1, U2SURP, DCAF8, EHD1, SHISA5, HAT1, LRG1, PARD3B, MRFAP1, TIAL1, GLYATL2, PRSS16,
NPY, DECR2, NUTF2, PLEKHN1, NIPSNAP3A, RPL13A, LRRC55, SWT1, SRGAP2, RBIS, TBC1D10B, CEP131, HPDL, BTNL3, DCAF8L1, FLRT3, PAIP2, RBBP8, ACER1, TPRG1, RGN, FAM184B, RNF2, KRT73, DNAJC15,
ANKRD54, TPRA1, RBM11, GNG11, RPSA, UBAP2, C4BPB, HSPB8, TRAF4, CCDC42, LIMD2, RAP1A, ZNF697, MYL5, ZFHX3, RBBP9, ING1, ATG7, HJURP, SDR39U1, THUMPD3, CCNH, GPR78, MACIR, ANO6,
LRIG1, SPDYE4, ERMP1, IL33R, TARS1, NAT1, APOL2, FBRS, SCARF2, EIF4A1, PSMD9, SH3PXD2A, CASP9, APBA2, POLD1, SGK1, DSTYK, NT5C2, SSBP1, CCDC25, ZNF341, KRABD4, CNTNAP1, ABCA2, AP1G2,
ADRB2, GNAI1, PLEKHA4, SNX16, TPST2, IL6, ARRDC3, OR5A2, OR1S2, TNFSF15, PAQR3, MPHOSPH8, FBXO25, ART1, ZNF622, IVD, RPL31, QPRT, MEX3B, SH3BP4, ZMYM3, TCEA1, ARMCX1, YT011, ACTC1,
PDPK1, SLC35D1, AVPI1, IL21R, NFKBIA, TKT, ZNF91, PIK3IP1, RTP5, MTHFD2, PASK, LTBP2, TMEM177, LY6G5B, BMX, HNRNPF, PEX16, PLEKHG4, SLC27A4, WHAMM, GPAT3, PIK3R1, ZNF544, GIMAP2, CCDC27,
CLIC4, RGS14, PYM1, RABGAP1L, MCEE, CLEC3A, RPLP2, NUCB1, ELL3, LCN12, GPC4, ING5, HNRNPD, PUS3, LRRC15, TCF7L1, SEC23B, KLK13, SURF6, SLC25A23, IGF2, TIMP4, BRCA2, CAST, DHX35,
NFXL1, YDJC, XKR3, MLLT6, MDH1, XAF1, SUCO, ZNF701, KIAA2013, MTMR4, CALR, KCNK10, UROD, GLOD5, STX16, B3GALNT1, C1orf159, ZDHHC21, ZNF2, UGP2, SHF, LAMA4, TTYH1, CETN2, APH1A,
CUL7, DHRS2, LONRF2, ZBTB16, ERICH5, HMX1, PNMA8B, SULT2B1, FKBP7, PLXNA1, ZXDA, NLRP3, CLDN15, FMOD, WASF3, HOXB6, PPP6R2, FADS3, PYGO2, TAB2, UBXN1, CCDC47, ENKD1, MAP4K1, ADGRF5,
MYH11, GARIN2, ENTREP2, MAOB, ALDH1B1, FNDC1, ZNF628, DEPDC4, SIX4, HIGD1B, CFHR5, DPP4, CDC25B, MTUS2, METTL6, CAPN1, ZSCAN12, UTP6, GSDME, TMEM38B, LTO1, HIGD1A, TTC13, SH3D19, APLNR,
PTCH1, ZNF599, OGT, PON2, LY9, CHLSN, ANKZF1, MRPL42, CST7, TRMT1L, ZNF443, ATE1, CLDN7, SAV1, ANK3, AGFG1, HIKESHI, BRWD1, RPA2, TDO2, PAPSS2, YPEL1, PI4K2B, IQCH, CHP2,
SULF2, CLU, SYCE3, ADCY7, TTC39C, LAPTM4A, ANKRD37, MTG1, CTNNAL1, THOC1, CCDC82, MAPKBP1, ACTN4, GTPBP2, OSCP1, NSD1, TRIM35, TK1, HIVEP2, DDT, Q9HAZ8, PTGES, IGF2BP3, HS1BP3, LNX1,
ADGRB1, AOC1, EXD3, GEN1, ZDHHC3, NKD2, UBE2O, FANCE, CDC20, TRAF2, PILRA, FCRL1, FCRL2, TBC1D19, CCNI2, BNIP3, CFB, H1-0, MUC1, LCN2, LRRC8E, ZNF524, CCR6, PIAS3, ADAT2,
CNGB3, LOC101060440, CLDN1, PRXL2B, CDH9, SULT1A1, CFAP97, ABHD18, RRM2, TFB2M, C10orf67, GC, MFRP, CXCL10, ANKH, MIMS2, CPT1B, TRMT61A, FBXO4, DPCD, PLCXD1, IFT122, ARRB2, SOCS3, M1AP,
IL34, TFPI, BCAT2, DUS4L, PLPP2, KCTD21, TBC1D9B, TP53I3, NXPE4, PPP1R36, Q5XPU7, PEMT, P2RX5, SH3RF1, ATP8A1, NIPA1, APBB3, PSCA, PITPNM1, SETD1A, PON1, PYCARD, RAF1, CA12, DUSP14,
ANP32A, CORO1B, CASP1, NUB1, SCAND1, ZC3H6, ACAP1, NOL6, LINC02902, ZFAND5, ST6GALNAC6, USP37, PIGF, CRTC3, CACNA2D3, ZNHIT3, GPX3, AL592170, CFAP54, VMO1, MRPS18B, RAVER2, STX11, TTN, DUSP8,
ANKRD34A, EMC2, CPSF7, IRAK1BP1, SLC35A2, CHI3L1, PHLDB1, SUMO4, SLBP, GALNT2, GAPT, WDR1, NEGR1, AGO4, MSH5, RANBP6, HRAS, GIN1, RRM1, ATP10D, CDC37, RSBN1, ZP4, MFAP5, PRKG2,
HMGXB4, LMX1B, SSTR2, COL5A3, PTPN18, FBLN5, C8orf58, BTG3, PLA2G1B, CHST14, ZNF875, NINJ2, DHH, IPO7, ANTXR2, GBP1, ATP6V0A4, SLC60A1, MAX, MARCHF7, ZNRF3, DDX46, PCID2, BCAM, KIF24,
ARF5, AP4S1, SF3B3, THBS3, TBCEL, KCNS3, GFM1, MMP7, GALNT7, WDR33, GXYLT2, BSPH1, DUSP11, STK36, EXOC3, SORBS3, FYB2, PRSS37, ZNF124, CCDC144NL, OR6B3, VDAC3, PSMB1, NTF3, ZUP1,
TBC1D22B, UQCC6, ATG2A, FAM186A, KARS1, GLIPR2, MTO1, NBPF12, TNFRSF17, TBCC, CREM, OSBPL5, FAM161B, STAT1, C2orf66, TCN1, NOSTRIN, RPL35A, CTTN, TP53I13, ZNF746, ZBTB17, D6RHG8, CD82, MED7,
RAP2C, ALAS1, ITLN1, ACAT2, ZNF595, LSM11, EXOC6, NRXN3, CIMIP2A, CES3, AMZ2, MACF1, MYL6, TMEM259, ITFG1, RNF122, EGFL8, RPN1, PRMT5, ERMAP, IBA57-DT, PRLH, ALDH1A3, MOB1B, ZSWIM2,
FABP7, ANKRD27, GPR83, TNFRSF14, SPC25, ANKLE1, PAXBP1, CEP20, SNORC, SBDS, STARD5, PABPN1, FAAP100, NKPD1, PABIR2, FLOT2, EMSY, FKBP2, TTC9C, ZNF467, MANF, ZSWIM6, SLC15A5, HHLA1, MKRN2,
SLC52A2, PCNP, PFKFB4, ADCY10, KRT38, SRCIN1, JMJD8, CHMP4B, HHAT, PIH1D1, H2AC8, FLT3LG, RTP2, ARSA, CATSPERB, TMTC1, STXBP4, IL18RAP, HOXC5, POLR3B, SHROOM2, MMUT, RFC3, H2BC7, TIAM2,
INPP5D, COMTD1, KDELR3, PPAT, HSPBAP1, NKAPD1, ATP11C, TDRD10, TTC19, MIGA2, LOC81691, TUBB2B, KRT31, KBTBD12, FGFR4, MAMSTR, SVIL, SH3BP2, FAM131B, KDM6A, S100B, CENPQ, NUDT3, SCO2, KRT40,
KERA, SLC9A3, STAT4, CHST12, SERF1A, PRRC2B, ANPEP, RPRD1A, ABCD2, FBXO31, PDE6B, LRRC43, FOXS1, PHRF1, SCN2B, BRMS1, SELENOS, MRPS6, INSM2, TIMM22, ALDH1A2, MED31, ADAMTS20, RABGGTB, KDM8,
MAK16, VCAN, WNT7A, HNRNPH1, CEP44, ZNF474, CLNK, GNAO1, SLK, CCR10, TMEM185A, ZSCAN9, MAP2K4, HCFC1, ADAMTS18, TMEM164, ZNF106, FBP2, DEFB131A, SRSF9, BBX, PGLYRP3, C11orf68, DYNC2H1, CKAP2,
TULP2, PA2G4, ARF1, FAHD2A, PYGM, DDX49, SNED1, GALK2, D2HGDH, AKT3, AKR7A3, ACTR3B, MRPL55, WARS2, LRRC14B, EPS8, FIP1L1, PFKP, ZDHHC16, LIN28A, GOLM1, PAX3, AMT, ECE2, BHLHA9,
ATP5PO, KIF2C, NPM3, AHCYL2, LVRN, ANKRD23, THBS1, MRPL43, NUDCD1, PER3, TENT5C, ACSL5, UPK3A, INPP4B, MMACHC, Q86VG7, SS18L1, UBE2E1, CRLF1, ANKRD31, COPS3, DNAH8, IGSF10, NUCB2, DKK1,
MTFR1L, NHP2, IQSEC1, ESPNL, GATAD2B, TRAF6, PKN1, CLCN2, ZNF280B, KPNA7, BRD3, TECRL, H2BC11, RIC1, RBM4B, PRPS1, PLAU, ZNF513, DHRS11, CTSG, UROC1, SOX12, TP53, NCOA5, SLC16A5,
LOC400891, GCNT7, SPAG6, DGCR6L, TSTD2, BDH1, VLDLR, MORN1, LIN7C, EOMES, JAK1, CLCNKB, STIMATE-MUSTN1, SIRPB2, LPAR2, NAMPT, GHDC, SLC23A1, RIC3, TKFC, C1QTNF4, TGM1, CPSF1, SPTY2D1, GSTM5,
KCTD1, DYNLT5, CD72, GLIS3, PABPC1L, EIF4A2, LOXL2, AZGP1, DBF4B, NCKAP1, TMEM8B, ARL5A, TMEM47, PARN, SH2D1B, TRIM47, TRIB2, SPATA7, FLG2, MT-ND4L, FRMD7, IKZF1, PCMTD2, IGIP, SLC7A3,
GPR152, MRPL27, CEMIP, RAD54B, MADD, BAIAP2, ANXA5, CCDC93, KBTBD7, COQ8B, CIMAP3, PPP1R21, LOC100652824, AGR2, TYSND1, NUAK2, GGT7, TIMP3, RBM42, INSRR, SLC30A5, NXPH1, PDPR, NT5DC2, COL11A1,
CDRT4, ZNF366, PARP10, SLC9A2, NRG4, TMEM267, MRPL24, SIAH1, AXIN2, CD247, DLX3, LOC100506302, BICDL1, PGGT1B, WIPI2, H2AC14, VASH1, CLMB, FLNA, FAM53A, GOT1, BYSL, CPT2, UBR5, NET1,
UHRF2, RIC8B, DDIT3, CD27, WDFY3, KBTBD2, AHSA1, ITGA8, TTC31, AGTPBP1, R3HCC1L, AMPD2, RIPK4, SPIRE2, REEP5, USP49, STX4, PTAFR, NPFFR2, RHBDF2, DNAJC12, IRX3, IMPACT, CGREF1, RPL18A,
SRRM2, SAPCD2, ZNF430, IMPA2, LIX1, DET1, BTD, WRAP53, TTLL6, PIK3CB, TMEM39B, LKAAEAR1, TTC23, ENTR1, POP5, DALRD3, GRIN2A, PTK2, POP4, ERGIC1, TANGO6, YWHAZ, MYL7, ELP2, BPHL,
MTMR8, ZNF175, DLK1, DNM2, SNAPC3, CFAP36, RRAGC, SPRYD7, AK7, CCDC184, ADAMTSL3, MPRIP, NUBPL, ERMARD, MTMR1, ADGRE1, LONP1, TIMM17B, SQLE, METTL5, CNTNAP4, GTF3C3, ANO9, RHCE, CAMK1G,
SLC67A2, IL17B, CCT8L2, MEF2C, ABHD6, PRELID3B, FBXO6, RBM22, MCOLN1, LMOD1, SRD5A3, KHDC4, TNFSF9, UNC5D, DDX39A, ACTL7A, GLMN, TCAIM, CIAO1, ZKSCAN8, NLRP13, UTP18, S100Z, HS3ST3A1, MZB1,
MTFP1, SH2D3A, HSD17B10, TCEAL2, TMEM117, GPR63, CERS3, PPP1R3B, SLC25A12, DNASE1, LYRM4, GLRX2, DISC1, MCUB, DNMT3B, DLX2, XPC, NOTCH1, CDH22, IRX2-DT, CISH, S100A2, MAEL, PAAF1, PDCD6,
SMARCC2, ABCB1, PPP2R3B, CNIH4, VPS54, KCNA4, DNPEP, PXK, SHARPIN, ZNF273, PIGP, TRAPPC10, GIMAP7, ATXN1, ZNF554, GPBP1, ORC3, GAL3ST1, MPHOSPH6, RBKS, CLK2, CASZ1, H6PD, EIF4B, GSTO2,
TMBIM1, TCIM, SEC11A, FAM227A, CGB2, UBE2C, SYBU, USP18, NUP188, TMEM184B, PLA2G4F, TNK1, MAGOHB, NLRP7, TIPRL, SND1, FMO3, CFDP1, ASL, COPG2, CHAMP1, CABCOCO1, GSDMB, ITPKC, TBC1D23,
GTF2A2, HADHA, VEPH1, HIGD2B, NAA50, ZNF765, IFT22, SLC25A18, FGR, DYNC1H1, SLC7A4, TERF2IP, MAP9, NKX6-1, BTC, NIP7, MT-ND5, A6NFM0, PRKD2, NRK, KIF2A, DNAJA2, CEACAM19, YEATS4, CD93,
TUBGCP5, ASCC2, MOGAT2, LRCH2, DAPK3, LY6S-AS1, PAOX, HOXA4, USP22, MYCBP2, TULP4, KDM4D, REPS2, RBM43, FRMPD4, VEGFD, CYB5D1, SLC25A13, HMX2, GGT2P, MIA3, MBD1, LDLRAD4, CCDC8, ASCL3,
ARHGEF19, MAP1LC3B2, LBX1, HECW2, N4BP3, GINS4, KLK11, CALM1, RASD2, ZNF764, GPR85, NGEF, INPPL1, TMX3, GTF3C1, GARIN1B, IDH3A, HERPUD1, ECT2, CNOT12, NT5C3B, SLC1A4, SLC26A3, SEC31B, CKMT1B,
SUGCT, SNX3, ARHGEF40, PEX12, HSCB, CHRNA3, EXOSC7, PROCR, HCFC1R1, TNFRSF19, MAPKAPK5, VPS13C, CFAP46, MARCHF10, CDK4, SRM, ZNF132, RBM27, SMN2, TLR7, PLEKHJ1, CIAO3, SLC3A1, GRP, DGKZ,
NOXO1, DST, OSBPL10, E7EQL1, NKX3-1, PNMA1, ACTR8, AGPS, GALNTL5, ACADM, ATP13A1, PGPEP1L, SSMEM1, MS4A1, TEDC1, B3GALNT2, TFEB, FANCG, CDS2, BEND3, SERPINB6, C22orf15, PPARGC1A, ZSCAN23, SERBP1,
FRY, CENPM, SH2D4B, TRMT5, TRIM14, PUS1, LRRC53, CDV3, FAM241B, CABLES1, TOP1MT, TIRAP, RARRES2, IARS1, SELENOM, RAB5C, FAAH, ZMAT2, POLR3A, SPAG17, BAHD1, MYBPC1, P2RY6, RRAGB, SPDYE1,
ZRANB2, ATP1B4, GIGYF1, NSDHL, DOCK8-AS1, OR10S1, SLC43A3, MAN2A1, DACH1, LRRIQ3, ZNF77, SPRY3, MAP3K12, STARD13, CHST7, RRS1, NELFA, SLC20A2, ZNF805, SLC2A1, NDUFA8, MAB21L4, ALPK2, F5H5A5, GCNT4,
TNFRSF12A, HVCN1, PEX6, MAGEB1, ANO4, PTPA, MCM8, ZNF780A, SCYL1, PRIM1, KIF23, HAUS8, FOXQ1, CATSPERG, CLN6, RNF170, CXCL1, CDKN1C, ADRM1, OGDH, RNF182, HSF2, H2BC13, MINAR2, ZFAND4,
GALK1, GIPC3, AHDC1, TMEM17, CSTB, KRCC1, RASA2, ABHD5, PALMD, MED18, PBX1, MTURN, WASHC3, ZBTB45, DTX3, POSTN, ZNF397, TPM4, POLQ, ATP2C2, OCIAD2, ATP6V0E1, AKAP4, C14orf180, TECPR2,
MYH7B, RIPOR2, OR5V1, HNMT, ELMOD2, PRDM8, CPVL, EIF5, ZP3, TMEM245, BZW2, PITX3, ZFAND2B, RTKN, NDUFA11, RPS16, PTCH2, TSR3, TMEM161B, SYK, ZNF232, TBC1D20, ZNF800, CNTNAP3, ST3GAL5,
ARHGEF12, LTK, EVA1C, ETFRF1, FBXO46, USP17L21, ANXA6, MISP, RNF24, CERS5, GPATCH2L, KANSL1L, RUNX2, VAPB, SMPDL3A, AGFG2, RAB24, IL1B, ITGB3BP, DDIT4L, RAB11FIP2, CDC14A, ENAM, ZDHHC12, SLC44A2,
GAMT, IGFLR1, NUP42, POLR2D, SGCA, ZNF580, KHDRBS1, ACY3, BFAR, OSTC, CTNNBIP1, ANKRD34B, COL6A3, ZNF501, SAMHD1, AWAT1, SIGLEC10, C16orf89, HEMK1, CCAR2, KLHL33, GSR, PLEKHG3, ZNF649, DNAJC3,
PLIN3, CALCOCO1, PFAS, VILL, BORCS6, DRG1, USP16, TMEM70, SYT10, TIMM17A, KCNQ1, FKBP6, ENDOG, SLC9B2, APOC1, FKBP9, CELF3, SIK1, COMMD8, FOXD4L6, RFX3, CHI3L2, DTNBP1, THEM4, GLI3,
SLF2, CCDC171, ANKRD17, C3orf18, TTK, DNMT3A, SP2, OAZ2, RNF44, TAF2, DPH7, CSF3, MPPE1, MEPE, IKZF5, CRISP3, RPL18, MED16, CXCR1, TXN, C11ORF48, HEATR6, OPCML, Q9P1L5, ACSL1,
ZCCHC17, MARCHF6, SLC36A4, LRFN3, LAPTM5, MRPL53, SVOPL, TMEM170B, FSD2, MTMR11, RPUSD2, ARF3, ZNF695, LPXN, TMEM51, SIX5, MTG2, CAPN2, PLG, EIF2AK4, CFAP58, QTRT1, REXO4, FARP2, RAD17,
TTC1, WIPI1, USP29, DXO, LLPH, CCBE1, ENO2, CTNNA2, WDCP, MX1, MRPS18A, YLPM1, GNAL, PTRH2, MEIS3, PDCD5, RPTN, TSLIG2, DHX34, UFD1, LOC100134091, MUC16, TEAD3, ZNF570, COMMD7,
ASNS, VWA3A, PACC1, PAIP1, PDIA4, BCAR1, KLK4, LRP11, TMC2, HOXD12, GNA15, H2AZ2, BIN2, RETNLB, DCHS1, CFAP251, KIAA1191, DEFB121, ERBIN, BTN3A1, GZF1, WDR47, ZNF891, CDCA7, SPDL1,
CMKLR2, ARFIP2, NR1H2, RARG, GALNT5, PSTPIP1, PDCD4, SCGB2A2, SMCO3, GSAP, ZNF606, VIRMA, RAB3IL1, FARSA, PGPEP1, BAZ1B, RNF126, AXIN1, SSC5D, ICAM2, IP6K1, LIG4, ZNF263, PDXK, RBSN,
NFE2L1, MTHFD2L, RTF2, FBXO28, ATG12, RGS6, PACSIN3, NUP93, MIX23, SLC17A3, SFTPB, MPPED1, SLC6A20, RASSF1, IKBKE-AS1, HCFC2, OSR1, MLYCD, RFXAP, GAD2, ELOVL3, ZNF7, SYN3, CTHRC1, PER1,
PLCB3, TF, AGTR2, EN2, EPSTI1, ARHGAP45, SOWAHB, CCL18, PSRC1, VPS25, SPTSSB, WNT10B, EDAR, LGALS2, RNF128, RXYLT1, RSKR, DACT1, PCED1A, PLA2G5, KCTD18, SLC31A1, C5orf34, CCNJL, SUMF2,
WRAP73, KCNJ5-AS1, ARHGAP35, DIP2B, RNF13, ZNF671, SCNN1B, POM121C, KCNS1, FBXL17, CRLS1, DLK2, USP20, PLEKHA8, SRPK3, KLK3, KDM7A, TEX2, NIBAN1, HTRA1, CTC1, PTPN9, TFCP2L1, DUOXA1, CHODL,
CYP20A1, STAU2, PTBP3, TRRAP, SLC25A24, HS2ST1, RGS12, CDK9, NDUFA13, SP110, ZSCAN5B, KRTAP27-1, SAP25, BAMBI, GUCY1B1, UIMC1, ATP2B2, HSD17B2, CHSY1, B3GLCT, UEVLD, PLXNC1, DRC5, CLEC2A, CREB3L2,
FITM2, ID2, TSPAN4, ZNF566, PDSS2, CRACD, ARL14, TEX26, NAE1, CRELD1, SIRT5, MYO1D, PHACTR1, LSM3, PRPS2, CTTNBP2, ZNF683, RNF144B, TAAR1, DOCK9, GABRB1, MMP17, TRABD2A, COMMD3, ENTPD7,
CCDC146, ACRBP, IFI27, BCAP31, FLACC1, RPS6, LSG1, DNAJC17, FUT8, IL9R, ASPHD1, RNGTT, FKBP8, ZNF334, PREX2, EMCN, RAB30, LCK, CILP, SNX8, NLRP10, SERINC5, NAGLU, FNDC5, PALLD,
ESPL1, RCAN2, RTL8C, BCL7B, GRAMD2B, GNB5, CAPG, HDAC10, METAP1D, R3HDM4, ENOX1, RPS6KA5, SORBS1, ANK1, GRAPL, EPB41L5, NAT10, TIMM10, GTSF1, IPO8, CALM2, PXDN, TENM3, CEP170, MAP3K1,
HERPUD2, RBM33, CEP97, VAT1L, RPS6KL1, MYEOV, SPANXB1, LY86, CLK1, ZNF778, WSB1, IL36B, DTNB, INTS13, MOGS, APEX1, SMOC1, ZNF684, FGF2, SLC17A2, PLA2G4E, LHX6, H3-4, LSS, MFAP2,
XK, H2BC26, SSX2B, FZD1, GDAP2, ZNF546, TBX5, CFAP263, RSPH4A, TSPAN5, SLC25A20, ITGA7, RBM41, RAB27B, ATP1A2, CHMP1A, CD40, ABCC3, LRRC23, SHMT1, PELI1, USF1, REEP3, RNF187, RFFL,
AKAP14, KLHL27, B4DUG6, TLNRD1, ATP5F1A, SPATA31G1, KLHDC7B, DDR1, SLC25A44, EPHX3, DYNLL1, MCPH1, MYOM3, TMC1, NNMT, IL24, CRACR2B, ZNF275, FUS, TRMT9B, PEX5, ORC2, ISCA2, IMMP2L, FAM133A,
DPY19L2, ZNF185, CCT2, CAMKK2, TMEM26, HOOK3, SMIM8, ADI1, ZNHIT2, ANKRD33, ASIC4, DDX17, GEMIN7, ACSM3, TGS1, HECTD4, ALKAL2, KASH5, NCAPD2, ETV4, RBMXL3, TMEM71, CREBRF, CHAF1B, PRELID1,
SLC66A1, SEMA6D, ST6GALNAC4, DDX19B, KXD1, UGT2B28, AARS2, PDHB, FNIP2, CYS1, CCDC149, TLR9, CASKIN2, GPR12, DLGAP2, MC5R, CD58, SFI1, SDS, CCNYL1, NABP2, DIRAS2, AHI1, U2AF1L4, GNA12,
DOP1A, DORIP1, FAM114A1, FXR1, ADAMTS6, TTC32, FANCB, MID2, ATOX1, SERAC1, DLG4, CD14, CHRD, PATL2, TMEM37, ZNF333, C11orf71, RNPS1, AEBP2, TSPAN19, STAC, CBFB, SLC27A1, NPY5R, DCLK1,
BMP1, RALGPS1, GRM8, SSX2IP, TMEM106B, PUS7L, MESP1, ATAD3A, STAM, SPAG9, BTBD10, AKAP8, ZNF527, GPR31, LIME1, RNF4, ZNF557, SELENBP1, LSMEM1, TMEM215, AP3B1, SLC35F2, MICALL1, HOOK1, LRP2BP,
DTX1, SERPINF1, ACYP2, SLC12A7, IFRD2, GTF2IRD2B, INTS3, GLYATL1, ZNF382, ANKRD34C, CFP, OTOF, IRAK3, CCND2, CSHL1, SOAT1, DCTN4, URM1, KICS2, ATP8A2, LMTK1, NLRX1, CDHR4, ZDHHC13, OR7C2,
CCDC148, SCFD2, SIPA1, INTS5, CITED4, ZNF525, DRC8, DIP2C, TSPAN33, DDB2, ATXN7, STARD6, PPID, TXNL4B, HNRNPDL, SELP, DDR2, RAP1GDS1, MKKS, GBP3, RNPEP, PIGK, KCNS2, OSBPL7, LRRN4,
CDK20, GOLGA7, FAM217B, C8orf33, ALDH18A1, FAM162A, ADAM7, TOB2, SPEF1, PEAK3, MAD2L2, KREMEN1, CASP4, SMIM11, SLC16A4, ACVRL1, CCDC144A, DACT2, FSTL1, ELMO3, LRRFIP2, PLD5, MIER3, FOXJ3, S100A16,
TTC21A, H2BC15, SYNC, RHNO1, ARHGAP39, GSE1, MED19, LIF, EIF1, MARCHF8, BPIFA1, TLE3, RTL8B, PRMT8, COX16, MEST, NME9, PEX19, GM2A, CIAPIN1, CSF3R, ZNF596, DHRS4L2, SACK1F, PARP8,
TRIM56, HTN3, MRPL49, ZBTB41, LAPTM4B, C3AR1, GSS, MRFAP1L1, COQ7, PEX7, SMAD2, RASAL1, SUSD1, BABAM1, DDC, ZNF518B, GLS2, ACVR1, WSCD2, STN1, YY1, CEACAM18, ORC5, LACTB2, EXTL2,
TSHR, NDUFA12, PHB1, NRG3, NDUFS5, ATXN7L2, PLOD3, SLC28A2, SIT1, HCST, ASPDH, MRPS21, PIGV, PRR5L, PIWIL1, ITIH1, SPDYC, BCL2L2, PSMC1, PROCA1, SSR2, GUCY2F, PDP2, TIMM23B, ERBB4,
TCEAL7, MITD1, RAB3A, AGAP2, FERD3L, SLC9A1, SPRYD4, CD320, CFAP20, MAST4, ANXA2R, ZDHHC15, C15orf61, DEDD2, ZNF688, HDAC5, EPHX1, UFSP1, TMPRSS5, CCKAR, MAP3K19, OGFR, OR51G1, PTPDC1, FCGRT
